Organism: Danio rerio
Source: Gene Ontology annotations
Aspect: biological process
Evidence codes: ISS sequence or structural similarity

Genes annotated directly (1):
- smyd5 (SMYD family member 5): involved in, ISS

GO term: regulation of stem cell division
Any process that modulates the frequency, rate or extent of stem cell division.
Identifier: GO:2000035
Synonyms: regulation of stem cell renewal
Parent terms: is a regulation of cell division
Regulates: regulates stem cell division
